Relations of Saccharomyces cerevisiae DBR1 in curated interaction databases, through Pathway Commons

DBR1 interacts with CCR4 (BioGRID) [PMID 29158339]; RPS17B (BioGRID) [PMID 24919400].